Organism: Homo sapiens
Source: ChEA3 tissue library, pancreas
Content: genes co-expressed with the factor in samples of this tissue

Co-expressed genes (300):
DNASE1, ZNF814, SPDYE10, AC005086.2, ZNF785, RP11-252A24.2, SPDYE16, ANKS3, SPDYE3, CTB-159G17.3, SPDYE1, POLR2J3, RP3-449O17.1, SPDYE5, SCAND2P, AC004824.1, AC004824.2, ZNF789, ENOSF1, AKAP9, PROSER3, CCDC57, BAZ2B, RDH13, STAG3L3,
CTD-2583A14.11, ZNF440, TBC1D8B, AC009060.1, LUC7L, STAG3L2, KCNK6, ZNF500, MPV17L, GOLGB1, TRPV1, MSH5, AL691477.1, CCDC142, RILPL1, ADAMTSL3, CROCCP3, MRI1, TRIM52, FAM157A, FAM156B, NRDE2, RRN3P3, GABPB2, SZT2,
SYNE2, AGAP4, EGFL8, AC093826.1, ING5, TSLIG3C, TCF25, ZNF154, ZNF233, ANKRD36B, ZNF713, GATD1, ABCC10, IRF3, FNBP4, ZNF8, XAF1, SLC12A9, CCDC200, ZNF621, TRPM4, AC141586.5, RP11-229P13.2, KHDC4, OR7E128P,
NPIPB5, TMC4, GCC2, HERC2P9, ZFC3H1, SYT15, KMT5C, SLC27A1, NKTR, SLC26A8, TMEM44, LRIG2, SLC71A3P, RP11-206L10.2, PCSK7, AGAP5, OPA3, GK5, WASH6P, CFLAR, AL354828.2, RABEP2, CCDC146, ZSCAN30, LY6G5B,
CATSPER2, RNPC3, D2HGDH, AC092933.4, ANKRD36, RGS12, RIF1, AC007000.10, MYO18A, CDK10, NECTIN4-AS1, RBM41, NBPF9, ZNF605, MIPOL1, RP11-419C5.2, PNN, CYP3A5, HSF4, RBM25, TMEM106A, ANKRD11, AHSA2P, GGA1, FUT6,
CLUHP3, PLA2G4B, FAM227A, AP000347.2, AGAP6, CFAP44, FBXL18, AL354822.1, CLASRP, GTF2IP20, RP11-454F8.2, ANKDD1A, NSUN5P1, KIAA1328, SH2D3A, EP400P1, ANKMY1, BLOC1S6, NBPF15, NFATC2IP, WDR73, ELMOD3, CCDC144BP, GSDMB, PHYKPL,
AFG3L1P, TMEM120B, CIAO3, SPDYE2, TRIM56, ZNF383, KIFC2, SDHAP1, AC093838.4, CCNL2, CDK18, ZNF850, BMS1P1, NUTM2G, ZNF276, ZNF544, EHMT1, PLEKHM1P1, ODF2L, ZNF169, CARD14, RP11-231C14.4, ARFGAP1, ZBTB8A, NBPF11,
MAVS, RP11-616K22.1, MROH7, SETDB1, ZNF37BP, AC073657.1, TOP6BL, TRMT1, SFSWAP, ZNF707, TLCD2, HINFP, SLC8B1, MZF1, RPAP2, PNKP, NEIL1, UPK3BL1, CC2D1A, PRKRIP1, SNRNP70, ZNF829, POU5F1, MUM1, KMT2B,
YJU2B, ATP9B, DHX34, NOPCHAP1, MAP2K7, ZNF7, MROH1, SRSF11, BPTF, TBC1D17, CLN3, SPACA4, ZNF526, BOD1L1, SRGAP1, ENGASE, LCAT, INTS11, NEK8, ZNF692, DTX2P1, LRRC37A2, NPIPA1, PCDHGA8, EXD3,
CYTH2, SLC25A29, HOOK2, RABL2A, SLC9A4, N4BP2L2, RPL7L1P12, AC131263.1, SPPL2B, BTBD19, PHKG2, CABP4, ADCK5, NPIPA7, ZNF321P, CCDC150, BICDL2, CEP89, ZNF26, MINDY2, MAB21L3, ZNF444, C3orf62, POLR2J2, BDP1,
CTC-281F24.3, ATAD3B, CENATAC, CROCCP2, RP11-526A4.1, NPIPB3, RP11-484D2.3, FBXO15, ANKRD13D, LINC02210, RNF207, NPHP3, WASH2P, VMP1, PRRC2C, GLI4, LASP1NB, C5AR2, WTAPP1, LLGL2, PICK1, VPS9D1, ZNF611, DUOX1, ESCO1,
IDUA, CHFR, LPIN3, DGKH, FBXO22, ATG4B, AGAP9, AC004953.1, THBS3, CYP2D6, HSH2D, RSKR, TMEM198B, PDE4C, AL365202.1, ZNF283, GTF2IRD1, ZNF665, FO538757.1, GOLGA8B, AC007327.6, ACIN1, FARP2, ECHDC2, INTU

Transcription factor: ZNF587 (zinc finger protein 587)
